Relations of Homo sapiens BHLHE22 in MSigDB transcription factor motif sets, through Pathway Commons

BHLHE22 has its expression controlled by AR; CEBPD; CEBPG; CRX; CUX1; FOXA1; GTF2A1; GTF2A2; IRF1; IRF2; KLF12; LMO2; MYB; NR1H4; NR3C1; PAX6; PAX8; PDX1; POU2F1; TAL1; TCF3; TCF4.